# nucleotide-excision repair factor 4 complex

Organism: Homo sapiens
Source: Harmonizome dataset COMPARTMENTS Text-mining Protein Localization Evidence Scores
Set type: cellular component
Association: protein-cellular component associations from automated text-mining of biomedical literature
Measurement: association by text-mining

One of several protein complexes involved in nucleotide-excision repair; possesses DNA damage recognition and DNA-dependent ATPase activities. In S. cerevisiae, it is composed of Rad7p and Rad16p. (Gene Ontology, GO_0000113)

Genes (7):
PRPH, UBE2N, XPC, SMARCA2, SMARCA4, NEFM, ATP11A
